ELF1 (E74 like ETS transcription factor 1)
Homo sapiens, ChEA3 tissue library, all tissues

Content: genes co-expressed with the factor in samples of this tissue

Co-expressed genes (300):
SERPINB1, GAPDHP15, GAPDHP28, TMED10P1, GAPDHP40, GAPDHP52, GAPDHP75, GAPDHP36, TMED10P2, GRPEL2P2, TAS2R63P, GAPDHP59, AC007016.3, GAPDHP39, RP11-347H15.2, GAPDHP67, DOCK2, PTPRC, RP11-378G13.2, WIPF1, GAPDHP38, RP11-293I14.2, DOCK8, LCP1, GAPDHP64,
MBNL1, HCLS1, TAS2R19, MRM1, GAPDHP21, FXYD5, IKZF1, STK17B, GAPDHP61, GAPDHP2, GAPDHP71, STK4, NCKAP1L, PIK3CG, FYB1, GAPDHP73, SLC35E4, BTK, VTI1A, ARHGDIB, EMB, NSMCE2, OTUD6B, GAPDHP69, SYK,
RCSD1, LGALS3, RASSF5, CD53, ADAT2, MAP2K3, HLA-E, AC013264.1, CYTIP, EVI2B, CASP4, SPRY2, B2M, PLEK, ARHGAP25, TMEM161BP1, IRAK3, APBB1IP, DAZAP2, FLI1, DAPP1, PTGER4, LAPTM5, RHOH, PARVG,
TRIM39, LYN, IL16, TAGAP, MCL1, PTPN6, JAK3, TSC22D3, ARHGEF6, GAPDHP44, CYTH1, ARHGAP30, ITSN2, LRRFIP1, STX11, AOAH, ITGA4, SLC12A6, NLRC5, CTB-133G6.1, CASP8, INPP5D, RP11-488L18.4, LCP2, RBL2,
RASGRP2, DGKG, PRKCH, HACD4, IL7R, CSRNP1, ZHX1-C8orf76, DOCK11, MAP3K1, STN1, PPCDC, GAPT, DENND2D, MYO1G, SLC67A2, GAPDHP42, ACTR1B, TRAF3IP3, SASH3, TRIM22, SELL, EVI2A, RELT, BTG1, CDC42SE1,
ARHGAP4, ZNF491, CYLD, KLF13, BTN3A1, ELF4, SPN, SP110, SP100, ARHGAP45, RAC2, KLF6, IRAG2, CCDC88C, CRYBG1, SH3KBP1, CTSS, TMC8, ARHGAP9, FMNL1, PIK3IP1, ATXN7, STX17, GPSM3, RAB37,
DEF6, HSH2D, GRK2, ARHGAP15, STAT6, RASAL3, PLCB2, PIK3CD, CDC42SE2, NMI, NCOA4, GIMAP6, TBXAS1, GMFG, AKNA, PTPN22, MAX, FERMT3, C11orf21, AKAP13, SMCHD1, BTN3A3, NFKBIZ, CXCR4, P2RY8,
UBA7, DOCK10, HECA, YPEL5, GNA13, SMAP2, RP11-632K20.7, GAPDHP62, SSH2, USP15, TRAPPC10, P2RY10, CCDC69, TLR1, THEMIS2, ADGRE5, PTK2B, BIN2, C16orf54, ATP2A3, DENND1C, SAMSN1, S100A6, JAML, P2RX1,
GBP2, GVINP1, RIN3, TRAT1, TXNIP, ARHGEF3, STXBP2, ERAP1, MPL, ACAP1, ANKRD44, NUDT13, CLEC2B, FNBP1, ADCY7, CD244, IRF1, WAS, KDM2A, ITK, MYLIP, PSTPIP2, GAPDHP1, TMEM71, PIP4K2A,
PARP14, IL10RA, IFI16, PARP8, LYST, LY75, PPP1R15A, TSPAN32, NR3C1, CD37, PLEKHA2, SP140, ANKRD28, ETS1, RUNX3, CORO1A, CD48, PTPRE, CAT, GLIPR1, NRROS, LPXN, MAP3K8, ARHGAP27, SAMD9,
ACTR2, MPEG1, NOD2, GPR174, MAP3K5, DOK2, CCND3, ARPC1B, ATP11B, BCL2, ARHGEF1, SUV39H1, ICAM3, FAM151B, CD84, POLR2C, TC2N, PIK3AP1, CLEC12A, JAK1, BACH1, RESF1, GSTK1, UBE2J1, GIMAP5,
RAB7A, RASA3, ADPGK, CD28, LSP1, GNA15, CMTM6, NCF4, CYTH4, PIK3R5, TUT7, SYNE3, CARD8, SEPTIN6, NIN, OSTF1, RIPOR2, RNF149, IKBKB, TAGLN2, IQGAP2, CLYBL, LIMD2, HIPK1, STX6
